GO term: cytoplasmic side of nuclear pore
Species: Macaca mulatta
Database: Gene Ontology annotations
Description: The side of the nuclear pore complex (NPC) that faces the cytoplasm.
Identifier: GO:1990876
Synonyms: cytoplasmic side of NPC; cytoplasmic side of nuclear pore complex; cytoplasmic side of nucleopore
Parent terms: is a cellular anatomical structure; part of nuclear pore
Aspect: cellular component
Evidence codes: IEA electronic annotation

Genes annotated directly (1):
- NUP214 (nucleoporin 214): located in, IEA
